membrane fusion involved in acrosome reaction
Mus musculus, Gene Ontology annotations

The fusion of the plasma membrane of the sperm with the outer acrosomal membrane.

Identifier: GO:0002078
Synonyms: membrane fusion involved in the acrosomal reaction
Parent terms: is a cellular process involved in reproduction in multicellular organism; is a membrane fusion; part of acrosome reaction
Aspect: biological process
Evidence codes: IMP mutant phenotype

Genes annotated directly (1):
- Fer1l5 (fer-1 like family member 5): involved in, IMP PMID:36696506
